microRNA set: DNAJC21
Species: Homo sapiens
Database: miEAA, miRTarBase mature

microRNAs (27):
hsa-miR-130a-5p, hsa-miR-1468-3p, hsa-miR-186-5p, hsa-miR-23a-3p, hsa-miR-23b-3p, hsa-miR-23c, hsa-miR-3133, hsa-miR-335-3p, hsa-miR-3667-3p, hsa-miR-450b-5p, hsa-miR-495-3p, hsa-miR-500a-5p, hsa-miR-548aj-5p, hsa-miR-548ao-5p, hsa-miR-548ax, hsa-miR-548f-5p, hsa-miR-548g-5p, hsa-miR-548x-5p, hsa-miR-5585-5p, hsa-miR-5688, hsa-miR-617, hsa-miR-656-3p, hsa-miR-6734-3p, hsa-miR-7-1-3p, hsa-miR-7-2-3p,
hsa-miR-8063, hsa-miR-92a-3p
